Organism: Mus musculus
Source: MouseCyc, ConsensusPathDB

Genes (15):
Bcat1 Pcca Ehhadh Bckdhb Aldh6a1 Bcat2 Hibch Pccb Hibadh Bckdha Dbt Echs1 Mcee Mmut Acad8

Pathway: valine degradation
